Structure: QL.a
Species: Caenorhabditis elegans
Database: WormBase anatomy annotations
Description: post-embryonic cell of pedigree QL.a
Identifier: WBbt:0007274
Parent terms: is a post-embryonic cell

Genes expressed here (13):
- unc-40 (Netrin receptor unc-40): WBPaper00002571
- pry-1 (Axin-like protein pry-1): WBPaper00005278
- egl-46 (Transcription factor egl-46): WBPaper00004624; WBPaper00044057
- mab-5 (Homeobox protein mab-5): WBPaper00001492
- mom-5 (Protein mom-5): WBPaper00046000
- toe-2 (Target of ERK kinase mpk-1): WBPaper00045422
- pig-1 (Maternal embryonic leucine zipper kinase): WBPaper00027680
- lin-32 (Protein lin-32): WBPaper00044937
- cor-1 (Coronin-like protein cor-1): WBPaper00042520
- ceh-20 (Homeobox protein ceh-20): WBPaper00025016
- mig-2 (Ras-related C3 botulinum toxin substrate 1;Signal recognition particle protein): WBPaper00002878
- ani-1 (Anillin-like protein 1): WBPaper00046615
- cam-1 (Tyrosine-protein kinase receptor cam-1): WBPaper00003653; WBPaper00046000
